Gene set: ctsg
Organism: Homo sapiens
Source: Harmonizome dataset GeneRIF Biological Term Annotations
Set type: biological term
Association: gene-biological term associations from literature-supported statements describing functions of genes
Measurement: association by literature curation
cathepsin G. The protein encoded by this gene, a member of the peptidase S1 protein family, is found in azurophil granules of neutrophilic polymorphonuclear leukocytes. The encoded protease has a specificity similar to that of chymotrypsin C, and may participate in the killing and digestion of engulfed pathogens, and in connective tissue remodeling at sites of inflammation. In addition, the encoded protein is antimicrobial, with bacteriocidal activity against S. aureus and N. gonorrhoeae. Transcript variants utilizing alternative polyadenylation signals exist for this gene. [provided by RefSeq, Sep 2014] (NCBI Entrez Gene Database, 1511)

Genes (4):
CTSG, ELANE, RUNX1, RUNX1T1
